COL4A6 (Homo sapiens): relations recorded in MSigDB transcription factor motif sets

COL4A6 has its expression controlled by E4F1; FOXN1; FOXO4; HNF1A; HSF1; MAZ; MYOG; PBX1; SOX5; SP1; TEAD1.